decreased pulmonary artery pressure
Rattus norvegicus, Rat Genome Database, Mammalian Phenotype annotations

reduced pulmonary pressure compared to controls

Identifier: MP:0004013
Synonyms: reduced pulmonary artery pressure
Parent terms: is a abnormal pulmonary pressure

Genes whose perturbation gives this phenotype (1):
- Slc39a12 (solute carrier family 39 member 12): PMID:26258299
